GO term: protein deglycosylation involved in glycoprotein catabolic process
Species: Saccharomyces cerevisiae S288C
Database: Gene Ontology annotations
Description: The removal of sugar residues from a glycosylated protein that contributes to the breakdown of a glycoprotein.
Identifier: GO:0035977
Parent terms: is a protein deglycosylation; part of glycoprotein catabolic process
Child terms with annotated genes: mannose trimming involved in glycoprotein ERAD pathway (2)
Aspect: biological process
Evidence codes: IMP mutant phenotype

Genes annotated directly (1):
- MNS1 (mannosyl-oligosaccharide 1,2-alpha-mannosidase): involved in, IMP PMID:9732283

Further genes annotated to more specific terms (2):
MNL1, PDI1
